Organism: Homo sapiens
Source: Harmonizome dataset GeneSigDB Published Gene Signatures
Set type: PubMedID
Association: gene-PubMedID associations by PubMedID of publication reporting gene signature
Measurement: association by data aggregation

Genes (718):
AAR2 ABAT ABCA2 ABCB1 ABCC1 ABCC5 ABHD6 ABL1 ACADVL ACLY ACSS3 ACTC1 ACTR1A ACVRL1 ACY1 ADAM19 ADCY2 ADH1B ADISSP AGPAT3 AGRN AHNAK AHR AK4 AKR1C2
AKR1C3 ALAS1 ALDH1A1 ALDH3A1 ALDH4A1 ALDOA ALDOB AMOTL2 AMPD3 ANGPTL7 ANP32B ANXA5 AP3S1 APCS APOC2 APOL1 ARAP3 AREG ARHGDIB ARHGEF5 ARL4A ARL4C ARMCX1 ASF1B ASNS
ASS1 ATOSB ATP11A ATP1A3 ATP1B1 ATP6V1G1 ATPAF2 AURKA AURKB AZGP1 B9D2 BCAS2 BCL3 BCL6 BDH1 BGN BHMT BICD2 BIRC5 BLVRA BMERB1 BNC2 BRD9 BTK C1orf198
C1orf94 C1S C2 C3 C4BPB C8B C8orf58 CA12 CALCOCO1 CAP1 CAPNS1 CARD19 CASP1 CBS CCDC137 CCN1 CCND2 CCNE2 CCR1 CCS CD320 CD38 CD53 CDC123 CDC20
CDC45 CDCA3 CDCA5 CDIN1 CDIP1 CDK18 CDK4 CDK7 CDKN1A CDKN1C CDKN2D CEBPB CEP55 CERCAM CERS4 CES1 CFB CFHR1 CHAC1 CHEK1 CHEK2 CHGA CHGB CHMP1B CKB
CKMT1A CKS1B CLDN10 CLSTN2 CNNM2 CNOT11 CNTFR COL11A1 COL17A1 COL2A1 COL4A2 COL5A1 COL6A1 COL6A2 COL9A3 COPE COX4I1 COX7C CPAP CRACR2A CRADD CRMP1 CRYM CSRP1 CST1
CX3CL1 CXCL11 CXCR2 CXXC5 CYB5R1 CYCS CYFIP2 CYP1B1 CYP2A6 CYP2C8 DAB2 DAD1 DBN1 DCN DDC DDIT4 DDR2 DDRGK1 DDX11 DENND5A DEPDC7 DGCR8 DHCR7 DHX37 DIRAS2
DLX1 DNAJB2 DNAJC15 DNASE2 DNMT3L DOK3 DOLK DPP4 DPYSL2 DRD2 DSTN DTX1 DUSP1 DUSP4 DUSP6 ECHDC3 ECI2 ECM1 ECT2 EFEMP2 EGLN3 EGR1 EIF1AY EIF2AK2 EIF3L
ELF2 ELK3 EMILIN1 ENG ENO2 EPAS1 EPO EVA1A EYA2 F10 F2R FA2H FAAP100 FAF2 FAH FAM110A FAM114A1 FAP FASTK FAXDC2 FDFT1 FERMT2 FGB FGFBP1 FGFR1
FGFR2 FGFRL1 FGL1 FHIP2B FKBP1A FKBP4 FLT1 FOS FOSB FOXK2 FOXM1 FSD1 FSTL1 FTL FURIN FXYD5 GABARAPL1 GABRA4 GAL GARS1 GCG GDF15 GDI1 GGCX GIPC1
GJA5 GLG1 GLO1 GLUL GOLGA4 GOT1 GPHRB GPR162 GPRIN2 GPSM1 GPX1 GPX3 GRIA4 GRIK2 GRK5 GRN GSTA2 GSTM3 GSTM4 GSTT1 GSTZ1 GTF2H1 GTF2H2 GUCY1A1 GUCY1B1
GYPA H19 H2AC19 H2BC21 H4C15 H4C8 HABP2 HADH HADHB HBG1 HEXIM1 HIGD2A HJURP HMBOX1 HMGA1 HMGB2 HMGCS1 HMMR HNRNPAB HOXA1 HOXB5 HOXB7 HOXD3 HP HPDL
HPX HRK HSD11B1 HSD17B2 HSPA1B HSPD1 HSPE1 HSPG2 HTR3A HUS1 IFITM3 IFNGR2 IGFBP4 IGFBP6 IGFBP7 IGSF8 IL1RN IL2RB IL7 IMPA1 INHBA INHBE IRF2BP1 ITGB2 ITIH3
IVD JKAMP JUNB KAT14 KCNG4 KCNS3 KCTD15 KDM5A KHK KIAA0040 KIF13A KIF1A KIF20B KIF2C KIF4A KLC1 KLF10 KLF13 KLHDC3 KLK1 KMT2A LAMA2 LAMB1 LBP LCN2
LDHB LITAF LMCD1 LMNB2 LMO2 LOXL2 LPL LPXN LRRC8D LSM4 LTBP4 LTF LUM LXN LYN MACIR MAD2L1 MALAT1 MAPK12 MAPK8 MAPK9 MARCHF3 MB MBD3 MBL2
MCM2 MCM5 MCM6 MCM7 MCTS1 MCUB MED8 MEIS2 METTL14 MFAP1 MGAT5B MGP MGST1 MICAL1 MICALL1 MIF MITF MKKS MLF1 MLPH MMP1 MMP11 MMP3 MMP7 MNAT1
MPDU1 MPG MPP1 MPRIP MRPL45 MRPS10 MSH3 MSH5 MSH6 MSLN MSX2 MT1H MTA3 MTARC2 MTHFD1 MVD MYBPC1 MYC MYEOV MYH7B MYL9 MYOD1 MYOF N4BP3 NAA20
NAV1 NCALD NCKAP5L NDC1 NDC80 NDRG1 NDRG4 NEK9 NET1 NEU1 NFKB1 NIPSNAP3A NLRP2 NNMT NOL6 NR4A2 NRAP NRIP3 NSMCE4A NSUN5 NUDT11 NUDT6 NUP88 NXT1 OCLN
OLFML2A OR2C3 ORM1 OSR2 P2RX5 P3H3 PACSIN3 PAGE5 PAICS PC PCDHGC3 PCED1A PCED1B PCK2 PCNA PCOLCE PDCD6IP PDGFRL PDHB PDLIM7 PDXK PDXP PEA15 PECAM1 PF4
PFN2 PHGDH PHLDB1 PIAS3 PIGC PIM1 PIP4P1 PLA2G2A PLAAT3 PLAT PLCB4 PLCG2 PLEC PLEKHO1 PLGLB2 PLIN2 PLK1 PLK3 PLP1 PLTP PLXNA2 PNMA1 POLG2 POLR1D PPAN
PPAT PPCDC PPM1F PPM1N PPP1R3C PPP2CA PPP3CB PPP3CC PRAME PRC1 PRELID1 PREX1 PRG2 PRKACB PRKCD PRKCG PRKCZ PRKDC PRMT2 PRRC2B PSAT1 PSEN1 PSG9 PSMA3 PSMB2
PTEN PTGS1 PTGS2 PTK2 PTMS PTP4A3 PTPRD PTPRG PTPRN PTTG1IP PWP2 PXDN RAB31 RAB3A RAB4B RACK1 RAD51 RAD51AP1 RAD54L RANBP1 RASA1 RCAN1 RECQL4 RELA RERG
RFTN1 RGS16 RGS2 RHOA RHOB RHOC RIBC2 RIPOR1 RNF166 RNF38 RPAIN RPL3 RPL37 RPLP1 RPP25 RPS17 RPS2 RRAD RRAGD RRM2 RRS1 RTN1 RYR1 S100A4 S100A8
SAA1 SACK1D SAT1 SCG3 SCNN1A SDF2L1 SEC11A SELL SEMG1 SERBP1 SERPINA5 SERPINF2 SERPING1 SESN2 SFMBT1 SFXN3 SGO2 SH3BP5 SHC1 SIRT2 SLC16A7 SLC2A2 SLC35F5 SLC38A5 SLC39A14
SLC43A1 SLC43A3 SLC5A6 SLCO1B1 SLX9 SMAD4 SMG7 SMO SNN SNRPA SNRPN SNU13 SORD SOSTDC1 SPAG5 SPARC SPHK1 SPP1 SPRY2 SPTLC3 SQSTM1 SRD5A1 SSR1 ST13 ST6GALNAC4
ST6GALNAC6 STAT1 STC2 STMN3 STRADB SULF1 SULT1B1 SYDE1 SYK SYTL1 TAGLN TAP2 TBCD TCEAL9 TEAD2 TERF2IP TEX101 TEX22 TFRC TGDS TGFB1I1 TGFBI TGFBR3 TGIF2 THBD
THBS3 THOC1 THY1 TICAM1 TIMP1 TIMP2 TK1 TLCD3A TMEM141 TMEM203 TMEM230 TMEM9 TMPRSS4 TMSB4X TMX4 TNC TNFRSF12A TNFSF10 TNNT1 TNNT2 TOMM34 TOP2B TP53 TPCN1 TPRN
TPX2 TRAPPC4 TRIAP1 TRIP13 TRIP6 TRPM1 TSC22D1 TSPAN1 TTK TTR TUBA1B TUBB6 TYMS U2AF1 UBE2V1 UBE2V2 UBE2W UBOX5 UFC1 UNG URM1 VAT1 VILL VKORC1L1 VPS28
VPS33B VWA5B2 WDR12 WFS1 WNT5B XRN2 YARS1 YIF1B ZC3H12A ZNF133 ZNF134 ZNF256 ZNF331 ZNF655 ZNF71 ZNF83 ZSCAN18 ZWINT

Gene list: 16542501-SuppTable3
Study: PMID:16542501
Link: http://genesigdb.org/genesigdb/signaturedetail.jsp?signatureId=16542501-SuppTable3
